NCI-H460
Homo sapiens, Harmonizome dataset COSMIC Cell Line Gene CNV Profiles

Set type: cell line
Association: gene-cell line associations by copy number variation of gene across cell lines
Measurement: copy number variation by microarray

High copy number (18):
- CCDC26 (CCDC26 long non-coding RNA)
- REREP3 (arginine-glutamic acid dipeptide repeats pseudogene 3)
- POTEB (POTE ankyrin domain family member B)
- NF1P2 (neurofibromin 1 pseudogene 2)
- NBEAP1 (neurobeachin pseudogene 1)
- LOC727924
- LOC646214 (p21 (RAC1) activated kinase 2 pseudogene)
- OR4N4 (olfactory receptor family 4 subfamily N member 4)
- OR4N3P (olfactory receptor family 4 subfamily N member 3 pseudogene)
- OR4M2 (olfactory receptor family 4 subfamily M member 2)
- CXADRP2 (CXADR pseudogene 2)
- MIR1206 (microRNA 1206)
- MIR1208 (microRNA 1208)
- MIR1205 (microRNA 1205)
- MIR1207 (microRNA 1207)
- LINC02912 (long independently transcribed non-coding RNA 2912)
- MIR1204 (microRNA 1204)
- PVT1 (Pvt1 oncogene)

Low copy number (4):
TUSC7, AMY2A, AMY1A, FFAR3
